Organism: Homo sapiens
Source: Harmonizome dataset DisGeNET Gene-Phenotype Associations
Set type: phenotype
Association: gene-phenotype associations curated from genetic association studies
Measurement: genetic association by data aggregation from genome-wide association and other genetic association studies

Genes (11):
ADH1B ADH1C AKR1A1 ALDH2 AVP DDX53 FBL MAOA PER2 SLC6A4 WASF3

Set: Hazardous Drinking
Link: https://www.disgenet.org/browser/0/1/0/C0683342
